Phenylalanine, tyrosine and tryptophan biosynthesis
Rattus norvegicus, miEAA, KEGG mature

microRNAs (1):
rno-miR-133a-3p
